positive regulation of lymphocyte mediated immunity
Mus musculus, Gene Ontology annotations

Any process that activates or increases the frequency, rate, or extent of lymphocyte mediated immunity.

Identifier: GO:0002708
Synonyms: up regulation of lymphocyte mediated immunity; up-regulation of lymphocyte mediated immunity; upregulation of lymphocyte mediated immunity
Parent terms: is a positive regulation of leukocyte mediated immunity; is a regulation of lymphocyte mediated immunity
Regulates: positively regulates lymphocyte mediated immunity
Child terms with annotated genes: positive regulation of T cell mediated immunity (84); positive regulation of B cell mediated immunity (56); positive regulation of natural killer cell mediated immunity (40)
Aspect: biological process
Evidence codes: IEA electronic annotation

Genes annotated directly (2):
- Il12b (interleukin 12b): involved in, IEA
- Stat6 (signal transducer and activator of transcription 6): involved in, IEA

Further genes annotated to more specific terms (159):
6030468B19Rik, Ap1g1, Arid5a, Atad5, Azgp1, B2m, Bid, Btk, C3, Cadm1, Cd160, Cd1d1, Cd226, Cd24a, Cd28, Cd40, Cd55, Cd55b, Cd7, Cd81, Clcf1, Clnk, Crtam, Cyrib, Dennd1b,
Dpp4, Exosc3, Exosc6, Fadd, Fbxo38, Fcer1a, Fcer1g, Fcer2a, Fcgr1, Fcgr3, Foxp3, Fzd5, Gata3, Gimap3, Gimap5, H2-D1, H2-K1, H2-L, H2-M1, H2-M10.1, H2-M11, H2-M2, H2-M3, H2-M9, H2-Q10,
H2-Q6, H2-Q7, H2-Q8, H2-Q9, H2-T23, H2-T24, H2-T3, H2-T5, H60b, H60c, Hmces, Hpx, Hspa8, Hspd1, Ifng, Ighe, Ighg, Ighg1, Ighg2a, Ighg2b, Ighg2c, Ighg3, Il12a, Il18, Il18r1,
Il18rap, Il1b, Il1r1, Il2, Il21, Il23a, Il4, Il6, Klhl22, Klrb1c, Klrd1, Klre1, Klri1, Klri2, Klrk1, Kmt5b, Kmt5c, Lag3, Lamp1, Lta, Mad2l2, Malt1, Map3k7, Mlh1, Mr1,
Msh2, Nectin2, Nlrp3, Nmu, Nmur1, Nod2, Nsd2, P2rx7, Pagr1a, Paxip1, Pik3c3, Pms2, Pnp, Prkaa1, Prkcz, Ptprc, Pvr, Raet1a, Raet1b, Raet1c, Raet1d, Raet1e, Rasgrp1, Rasgrp4, Rif1,
Rsad2, Sash3, Sectm1a, Sectm1b, Sh2d1a, Sh2d1b1, Sh2d1b2, Shld1, Shld2, Shld3, Slamf1, Slamf6, Slc22a13, Stat5a, Stat5b, Stx7, Tap2, Tbx21, Tfrc, Tgfb1, Tnf, Tnfsf13, Tnfsf4, Traf2, Traf6,
Trem2, Trp53bp1, Ufl1, Ulbp1, Vav1, Xcl1, Ywhag, Zbtb1, Zp3
